Organism: Rattus norvegicus
Source: Alliance of Genome Resources disease annotations
Evidence codes: IEA electronic annotation

Associated genes (1):
- Magi2 (membrane associated guanylate kinase, WW and PDZ domain containing 2): implicated via orthology, IEA based on MAGI2 (Hsa)

Disease: nephrotic syndrome type 15
A familial nephrotic syndrome that has material basis in homozygous or compound heterozygous mutation in the MAGI2 gene on chromosome 7q21.
Identifier: DOID:0080271
Synonyms: MAGI2-RELATED CONDITION; nephrotic syndrome 15; NPHS15
Parent terms: is a autosomal recessive disease; is a familial nephrotic syndrome
